# Artery - Coronary Male 20-29

Organism: Homo sapiens
Source: Enrichr library GTEx Tissues V8 2023
Set type: genes expressed above or below average in a tissue or tissue sample
Resource: https://gtexportal.org/home/

Up-regulated or higher (93):
BACE2 COL4A2 MTHFD2 VCAN HEYL SULF1 MYBL1 EDNRA BMP1 CHST3 TIMP1 THBS2 BGN EPHA8 SH3RF3 CLIC4 ADAMTS9 NUDT4 RASL11A CD151 FBLIM1 MEDAG ZFHX3 TBXA2R PDGFA
COL15A1 TAGLN JAG1 ITGB3 JADE1 PPP1R14A TIPE3 PLPP1 LGR6 ARTN IGFBP7 MSC TNC CTPS1 HAPLN1 TEX2 LTBP1 MTHFD1L PDE3A GALNT2 PAWR COL4A1 TGM2 IL33 KCTD10
MFAP4 ID4 HTR1B CCDC3 ATP10A ELN ARL4AP5 MCAM TRPC4 COL18A1 OGN TBX18 CMKLR1 FRK KCNK15 ADAMTS15 ADAMTS8 ACTA2 NTF3 SPRY4 MICAL2 EPAS1 AEBP1 ANTXR1 FSTL3
GLIS2 ACTN1 GJA5 ENPP4 TRABD2B PCSK7 TNFRSF11B CHSY1 NT5DC2 C1QTNF1 AOC3 MFGE8 PTGIS PLA2G5 WFDC1 FMOD S1PR3 INHBA
